# Sweets intake 102330

Organism: Homo sapiens
Source: Enrichr library UK Biobank GWAS v1
Set type: genes mapped to variants associated with a trait
Resource: https://www.ukbiobank.ac.uk/tag/gwas/

Genes (83):
PRR32, HTR1E, MACIR, PAX1, KCTD12, DAOA, SUCLA2, SH3TC2, SPRY2, KCNK9, STK33, ARMCX1, LRRC4C, PPP1R9A, PDE1C, LAPTM5, RFC1, KCNH8, JPH2, NRG3, COL6A3, LINGO2, PACSIN1, CD180, TMCO5A,
AUTS2, ADAMTS10, DNAJC3, NECTIN4, OR5H15, KTN1, EGLN3, SYNE2, CFAP20DC, ALCAM, RORA, SOX4, YWHAQ, TMEM132C, SLC25A46, SOX11, PSPC1, SYBU, GRIA3, HDAC5, BICC1, DNAJC1, CALM1, LRP1B, BRINP3,
ASXL3, PSD3, OLA1, SPRING1, GRIN2B, PCDH9, ATXN7L3B, TACC2, ADGRL3, CHRNA7, GYPC, PARM1, RAB40A, TMEFF2, NBEA, TBX3, AJAP1, EDIL3, NCOA2, GSTK1, CYCS, KAZN, RYBP, ADAMTS16, ROBO1,
MCC, ADCYAP1, SIMC1, GPC6, PTPRT, DIS3L2, CADM1, MOB3A
